# WRKY24 (AT5G41570) (part 1 of 3)

Organism: Arabidopsis thaliana
Source: AGRIS AtRegNet

DAP-seq targets, PMID 27203113 (6041):
AT3G59570, AT3G55677, FLS4, AT5G51300, AT5G24740, CIP1, AT1G09980, AT4G23440, AT3G45935, AT1G44125, AT1G32970, MYB11, TMAC2, GTR2, AT2G01818, AOC3, GATL2, AT5G10820, AT2G07600, SOBER1, CEN2, GS2, AT1G30945, sks4, PRR7,
BPC7, AT3G01472, AT4G24170, AGL23, AT1G67340, AT3G02840, EXPA6, AT1G32190, AT1G09195, AT1G36940, AT5G60680, AT5G25754, GUT2, AT1G28510, GAMMA-ADAPTIN 1, FAR1, AO1, ENGase85A, CYP71A21, AT5G16240, AT2G03470, AT2G25420, PAT1, AT4G33820, AT5G44380,
PRR1, AT2G44581, AT1G28260, AT5G49040, AT3G32917, AT2G24300, AT5G57535, RFNR2, AT2G17760, AT1G74440, AT5G37980, AT5G25422, FRS4, IDN2, CRCK1, HMA2, AT5G62130, AT5G63500, AT5G44860, AT5G09672, U2A', BT2, AT1G31220, AT1G03390, AGL91,
AT4G11950, AT1G35143, SHS1, SEF, DEX1, AT5G65490, AT1G75710, WRKY49, AT5G49525, CB5-C, AT3G13610, AT1G19240, AT1G24733, AT2G04115, AT4G12010, WIT1, NAC017, YUC3, AT1G34050, AT1G05540, AT1G55690, AT3G50764, AT1G64625, AT5G63200, AT3G50280,
AT1G32780, AT5G55350, AT2G39580, AT1G03070, AT4G09840, MVD1, RTFL11, AT5G41612, AT1G69550, UVR8, BRL3, AT3G07273, AT3G29330, AT2G21230, CLE27, AT5G57480, NRT1.1, CCR2, AT3G01331, AT1G26420, AT5G07140, AT5G16567, AME3, PSAD-1, HAF01,
AT1G18160, ARR9, PHS1, ROPGEF12, AT1G68340, AT5G62970, MLO3, AT5G05025, AT2G01580, CPK27, CRK10, AT4G27250, AT5G27238, AT2G23710, AT5G47150, TERT, DIN10, PP2C5, CLE20, AT1G30720, AT3G07510, CYP705A33, AT4G15740, AT3G22250, PSKR2,
UXS6, AGL26, AT1G55770, AT2G22880, AT3G04330, AT1G16510, AT5G58410, IAA14, AT3G20850, CPK30, ENP, PHYLLO, OBE1, AT2G24750, AT1G03610, AT3G58580, AT5G02680, AT5G24940, HB-7, AT1G63230, ACS7, LAZ1, AT4G13040, GLP8, AT2G09795,
AT2G23060, AZI1, AT2G14290, AT2G23321, AT5G67340, PVA12, AT5G40080, PHF1, AT5G08480, CRK26, TBL39, USPL1, WIP4, AT1G68920, SCAMP5, AT1G28790, AT3G18050, AT4G33290, AT1G77131, AT5G63180, CRF5, TRX5, AT2G03972, AT2G41000, DL1D,
AT2G30650, AT3G59150, HAK5, LBD25, AT5G45960, AT2G41580, ACD6, CPK23, SUS5, XIE, AT5G57040, CES101, PSBW, AT4G19530, AT4G36660, AGP11, LCR12, AT2G25450, AT5G31804, ERF5, SOFL2, SMT2, AT1G31050, AT3G25572, AT1G16760,
RWP1, AT5G42830, AT3G25950, SGB1, MYC4, AGL104, AT1G01115, LECRKA4.3, NIMIN1, LAC11, AT5G03377, CYCT1;3, AT1G08910, TUB9, AT2G33255, AT4G39420, SQD2, AT1G06000, AT3G14830, EMB3126, AT5G61940, AT3G29140, DD18, AT5G40510, MYB31,
NAC016, AT5G14940, AT1G58130, AT5G26270, AT1G26380, AT4G08145, AT4G28290, MYB50, RPT2a, AT1G16930, AT5G35910, LOG1, AT1G28930, CYP705A15, AT4G01670, AT1G15530, AT3G18450, AT4G22800, AT3G63210, AT4G38250, AT3G19900, AT2G44760, APM1, AT1G05370, BPC3,
AT5G46195, AT2G18570, AT4G06750, AT5G23490, AT2G45460, LOX4, ADS2, AT1G28327, PLA2A, AT5G62760, AT5G60150, AT4G21650, AT5G44680, AT3G29776, ARF11, RAN4, MKK7, TEM1, AT3G18930, AT1G20970, AT3G10250, AT2G25460, AT1G53635, GAMMA-TIP, AT3G52480,
AT3G56720, AT4G17800, NUDT18, THM1, AT3G49668, AHG1, WRKY47, AT5G06520, AT2G27660, AT2G11320, CXE20, DFL2, AT3G59020, ASG7, AT3G59860, AT5G43770, GSH1, AT4G38380, AT2G46630, AT5G52815, NUDT5, AT5G60615, AT1G36970, AT5G11830, PIRL6,
AT2G27315, AT2G41178, AT1G15800, AT4G36970, ATMND1, AT3G47800, AT5G15270, AT1G67620, AT5G60010, PGGT-I, AT3G50020, RALFL21, AT5G24040, AT1G26800, AIL6, AT3G33055, AT2G03510, AT4G32378, AT3G48180, AT5G17270, ERL2, AT5G08690, AT4G05040, AT5G09760, AT1G28070,
AT3G50160, AT1G78070, AT5G23430, AT2G36860, AT1G21200, AT3G21900, AT2G14635, ROPGEF5, AT1G21370, CB5-A, AT2G41760, AT1G14820, AT3G62200, UNE7, AT2G27430, scpl33, P4H5, GPAT6, AT5G05090, AHL18, AT1G34360, AT1G31730, AT1G23000, FAD6, LBD11,
AT4G27480, JAZ5, MCA2, ABA1, AT2G02795, ACBP3, AT5G46950, AT5G24620, RBOHD, AT2G38550, AT5G02710, PHO1, MEF3, CYP89A3, AT5G63168, AT5G51580, AT5G05900, AT5G44330, BGLU27, SEN1, RIN4, AT2G37900, AT1G49032, GDH3, BETAG4,
AT3G59940, AT5G14730, AT2G26780, AT3G59300, AT1G73350, HXK3, CMPG2, P5CS1, AT1G78010, CSLD2, AT5G40540, AT1G44020, SOBIR1, HCF136, AT3G06620, AT1G58055, AT1G53350, AT4G28706, NVL, AT4G32140, AT5G53990, NIP3;1, AT3G56930, WRKY15, LYK4,
AT5G42740, EIP9, MYB30, AT2G27160, AAE18, AT3G22060, ATB' GAMMA, AT3G17410, AT4G04960, HAC4, LOL2, ATS1, NUDX19, AT3G56880, AT5G25420, AT1G53380, AT5G31770, AT1G04360, PMD2, AT4G27640, AT3G25130, AT3G13437, LNG1, AT1G50180, AT5G52670,
AT3G23171, AT3G28958, AT1G29740, AT1G64330, TBL28, LCR38, AT2G21550, ftsh3, BASS2, AT1G61270, AT2G47350, HB-1, AT3G29340, CRK34, AT5G51795, AT1G49290, UGT74D1, AT1G21930, MMZ3, AT4G09770, AT5G59490, PME44, EXO70E1, GA2OX5, AT1G21490,
DCAF1, AT2G02440, AT3G52520, AT1G09250, PPI2, RTFL4, AT3G51330, TLP9, NQR, RLP52, AT5G08670, AT5G37240, AT3G09960, AT2G31335, AT1G04501, AT5G42220, AT1G59550, AT5G06450, AT3G13228, AT2G26030, AHP5, AT4G32110, AGP5, RLP53, AT2G28390,
CK1, AT4G01925, AAP8, GAPB, AT3G01870, EMB3114, AT2G37020, AT1G55207, AT3G43020, TPC1, AT5G34831, AT1G70990, AT3G58770, HCF101, WRKY29, AT4G22190, AT3G45390, AT3G51440, AOP1, YSL3, AT3G51660, AT3G07870, NPY5, AT2G41970, AT3G13525,
AT4G24175, AT4G33830, RFI2, AT5G18370, AT5G18550, AT2G43150, AT3G58530, AT3G11310, MS2, AT3G27110, AT5G19350, AT1G07160, AT1G31274, AT4G36960, OZF2, AT4G23740, AT5G02330, APX6, AT4G22580, LUT2, AT5G58750, ERF53, AT3G02315, AT4G24090, AT1G28700,
AT4G02850, AT1G76660, RLM3, AT1G07710, AT1G05085, AT3G53590, GGH1, LBD16, AT1G15470, AT5G11090, BUD2, AT4G35160, LBD35, AT2G05050, AT5G59070, JAL34, AT2G45750, GTE2, AT2G09992, AT4G27660, AT3G09410, RKD3, AT5G39861, SAC3C, AT1G52050,
AT3G14880, DIR6, AT5G36903, AT5G10560, AT5G28570, AT4G17590, AT1G54700, AT5G21280, AT1G68650, AT1G71530, PAO1, RLP7, KT1, AT3G58300, AT3G20820, AKR4C11, EMB975, AT4G31660, AT2G36255, AT2G28710, AT2G18480, AT1G29670, AT2G19550, AT5G46890, MYB41,
EXPA4, AT4G37690, AT3G30300, AT3G13965, AT1G67060, AT5G44220, AT2G31810, LINC2, AT3G49140, AT2G38010, CXIP2, AT2G25565, NRPB12, AT2G25760, THE1, AT4G35240, AT1G52670, AT1G72120, FEY, MAPKKK5, BFT, AT3G44400, EP1, AT2G45220, AT5G52050,
AT4G19460, AT5G45510, AT3G44170, AT4G20470, AT1G22810, AT5G34868, AT2G07155, AT1G77290, CORI3, AT4G33770, AT1G58225, AT1G33420, BME3, AT3G61240, AT1G30690, NS1, HDG7, AT1G28375, AT5G08540, AT1G14170, GRP17, AT1G19840, AT1G70420, AT4G37235, AT1G30020,
MYB83, THH1, BGLU46, AT3G44840, AT4G04985, AT3G15430, AT1G01100, AT4G14450, PEPKR2, YSL4, IGMT4, AT4G00200, AT1G13550, AT5G01970, AT5G35965, AT1G76290, NLP7, AT5G13917, AT5G11360, PLL5, AT1G16040, AT5G66558, GSTF7, AT1G76780, AT1G32890,
DET2, CLE17, PI4K GAMMA 1, AT3G46616, AT5G46580, AT1G12160, AT4G28900, AT3G01830, RAD5, BBX29, PEN1, AT1G28840, JAZ1, AT5G66675, AT1G63640, LBD21, AT2G46915, AT3G16510, DOGT1, AT3G49960, AT1G56380, AT5G19700, AT3G04500, AT1G61660, AT5G23850,
AT1G51823, AT4G28260, AT2G43620, AT3G21300, ABF2, TOC64-III, LOS1, AT4G16190, NRT1:2, TSD2, AT1G25570, TIR1, PSAT1, AGP16, AT2G10950, AT1G24062, PKP-BETA1, UBP23, AT5G38270, AGD4, D6PKL2, CKX7, AT5G40860, AT4G24780, AT5G52850,
AT3G20980, FH4, AT3G46280, AT5G24170, AT5G18460, AT5G47050, CRF3, ROPGEF1, AT3G05950, AT1G53633, ECHIA, ACD11, BZIP28, AT3G22160, AT5G56530, AT4G38260, WRKY17, TRM9, AT1G52930, AT5G66590, EMB25, CESA1, PAP1, AT1G55440, NAC032,
LTP3, AT1G05290, AT3G50550, AT5G66790, HLECRK, AT5G34854, 4CL5, AT4G18900, AT1G67200, AT2G04090, AT3G54790, AT1G14340, AT3G47490, GRF7, EFE, AT5G01960, RTL1, AT3G18620, AT4G32105, AT5G17970, AT4G35110, MYB87, RALFL19, AT5G65320, AT3G48710,
AT3G57280, AT1G23560, PHT3;2, AT3G49220, DFR, NF-YA3, FHY1, AT3G57700, AT5G05400, UMAMIT30, CYCD1;1, WRKY62, SPS2, AT1G13940, AT1G62370, AT5G47700, AT5G52800, CLT1, AT4G14970, MTM2, AT2G19146, AT1G28970, CPZ, AGL24, AT2G36180,
AT1G43860, AT3G29120, BEH3, AT1G48090, AT1G49390, MEMB11, AT5G27495, FASS, AT1G51850, AT2G31290, AT5G01110, Hop1, AT4G32470, ABCB17, MYB69, AT1G03440, RPSAb, AT3G28430, AGD8, HDG8, RLP9, EMB2816, AT5G14495, IQD30, ATI1,
ATVPS33, AT2G25800, AT1G10745, AT3G50695, AT1G52130, LAS, AT1G78410, AT4G37022, ER, AT5G38020, LCR84, PUB17, LOX5, AT2G40050, AT4G15563, AT4G33080, EDA40, AT2G42480, AT1G10050, DWF1, AT2G37440, AT4G09120, NAC067, AT5G59350, ZEU1,
AT5G61890, LCR36, AT5G25615, GXM3, ATG13, AGP6, AT3G58720, AT4G11190, PUB29, PHV, GP ALPHA 1, AT5G08630, AT3G33118, AT3G27400, AT3G10950, PPC1, AT3G24420, AT5G44550, SETH6, SIEL, AT4G28360, AT4G05080, AT1G65120, BZIP60, PEPC1,
AT4G27360, AT1G70000, AT1G61150, ATHB13, AT2G27320, AT2G40920, RHS17, AFB5, WRKY14, AT5G43400, PERK6, AT3G21650, DRM2, AT3G59850, SPK1, AT1G44608, AT2G39920, GDU5, XTH2, NPC6, AT3G12040, GTG1, BLOS1, MCM5, AT4G19985,
AT4G09870, RPS2, ABCG31, AT4G33160, BGLU33, NPG1, LBD26, AT4G26255, GRI, PKT4, CSLA01, Pol{lambda}, ABCG22, AT5G45410, AT4G16162, AT5G03370, TBL2, HDH, AT5G41330, AT2G37540, AT2G22660, AT5G26290, AT3G20360, AT3G13020, CDEF1,
AT2G20030, AZG1, AT1G54926, AT1G11300, AT2G17000, AT3G19100, ABCA6, AT5G44530, AT3G54680, AT5G55610, AT5G66330, AT1G35537, AT1G28390, AT3G06000, NAK, LOH1, AT3G42100, AT5G28285, AT2G05133, IPT1, AT4G21902, AT1G01150, AT5G46550, CAT4, AT5G56960,
RR20, AT3G48208, AT3G54780, HEMG2, KCS16, SOFL1, PUP7, AT2G34300, AT5G57785, AT3G27240, AFP1, ZAT6, AT1G61090, EBS5, GH9B1, SWAP70, CAMS1, OASA2, AT3G28950, AT4G08670, BAM1, AT5G38600, AT5G39581, AT3G14710, CPC,
AT1G63835, GAUT6, CAS1, RSW10, DGS1, EIL3, CHX9, AT5G06930, AT1G61160, AT5G58412, AT4G35530, AT2G29010, UTR2, MYB68, CEF, MYB28, AT2G46494, AT3G51400, NAT7, bZIP58, AT3G53810, AT5G53050, AT1G53345, ADF5, LGT9,
AT1G50100, AT4G11230, AT5G25050, TEL2, AT5G35370, SDE5, AT3G05430, AT1G80400, AT3G07620, AT5G59080, AT2G18162, AT1G66780, AT4G18205, DREB1A, ETP2, AT1G78400, AT1G26773, CSN6A, AT5G60750, AT1G79130, AHG2, AT1G55265, AT1G68940, GATL4, AT4G11630,
AT3G15518, SULTR1;1, FLDH, AT3G27327, AGL66, NAKR2, AT5G18650, AT1G54440, AT3G47670, AT1G51310, BBD1, AT1G73760, AT1G01180, RHM1, ABCC11, SUC2, AT5G48290, AT1G40104, ML5, GONST4, AT2G45850, BAC2, AT1G30660, ASHH3, AT5G34920,
CuAO1, ORP4A, RGD3, AT5G64250, MIR166a, MKK2, AT5G39995, AT3G16900, AT5G22270, KNAT5, AT3G11860, GR-RBP5, AT2G47150, AT2G31800, bZIP42, AT5G22520, AT5G37474, WRKY12, ARF6, AFP3, MPK2, AT1G73655, AT1G06149, RGTA2, ABA4,
AT5G46910, CYP71B3, AT5G28894, AT5G38990, AT3G27845, CAT1, AT4G32970, AT2G32110, Cand6, AT1G45180, AT2G39910, emb1579, AT1G66235, ALB1, GLR1.4, AT2G03250, WIN1, NST-K1, AT2G33950, AT5G25750, AT4G23970, ATL5, AT3G02250, AT2G05715, AT1G72890,
FMO GS-OX3, GBF3, CKI1, AT1G65010, AT3G62455, AT2G41380, WOX1, AT3G02750, RUXF, AT5G46070, AT1G63470, AT5G08680, AT1G33607, AT3G14470, AT5G35860, AT4G13330, AT1G35170, AT5G39790, DUF7, AT5G10410, AT5G41835, AT2G36854, AT1G63860, AtSec20, AT1G64405,
NF-YA2, EML4, ABF1, AT5G65560, RFR1, MYB98, AT4G11290, AT4G19920, EMB3137, AT3G17920, AT4G26880, GA3OX2, AT5G67350, AT1G35350, PID, PTAC17, CHX16, CIPK22, ASY3, ATTPPA, AT1G23710, AT1G18290, HCF152, AT2G21570, AT1G12451,
AT3G03852, AT1G45229, AT4G31230, GATA6, AT3G48630, ANAC026, ARF1, AT1G29160, AT4G29270, AT1G08210, SNL4, ADS4, AT2G46550, AT4G08360, TRM27, PUCHI, AT3G58520, AT3G22030, AT3G53560, CCR3, AT3G24190, ABCB12, AT1G63740, AT1G53400, AT2G07180,
PS2, AT5G24735, NIT3, AT4G14990, DAF1, SWI3C, SEC15B, AT2G05780, SAP10, LCR17, AT5G55150, AT4G15270, DGK2, AT1G02360, VTE1, RHS19, AT1G21150, AT4G02120, VAMP711, AT3G22430, SUVH3, AT1G66480, LAC12, AT4G35070, AT5G30380,
PP2-A3, AT1G30540, GLR2.2, AT4G14920, AT2G23950, AT4G40011, ARGAH1, DSEL, MC7, AT3G55790, GSTU18, AT3G49270, AT2G22220, ACLA-1, AT4G16146, GALK, MYB104, RALFL34, AT1G70185, AT1G70160, AT1G61910, ATMAP65-6, HCAR, AT5G64541, AT4G13720,
AT5G54400, AT1G21300, GYRB2, AT3G52170, AT5G62820, AT4G03440, AT2G04860, ACS1, AT3G48770, RBP31, AT3G13990, LOB, AT5G44920, CYP704A2, PH1, NTRC, GTC2, AT2G40435, MIR159c, GA2OX4, DUF9, AT5G25415, AT3G26910, AT4G04408, AT2G04070,
AT3G17460, AT1G50660, AT4G29310, Tic32-IVa, BAM7, SKdZeta, AT2G28450, RNL, AT3G24510, AT5G14700, AT5G21050, PKp3, PGL1, AT4G28088, AT1G72060, AT4G11521, DSS1(I), AT3G13662, TPR10, IIL1, FBA4, AT5G41420, GMD1, AT3G60286, DDL,
AT4G21437, MYB64, PSD2, AT5G03705, FH8, AT3G17090, AT1G57906, SLY2, AT4G29440, PSAN, AT5G51590, AT5G42010, AT2G41640, AT3G24460, AT3G08762, AT1G22290, AT1G35333, MPK17, CYP78A6, AT4G11580, SKS6, AT3G07030, AT2G33845, AT2G02060, AT4G19220,
SEU, AT3G50610, AT5G07310, AT5G52890, AT5G62460, BGLU24, AT5G51340, AT4G15060, ATG2, AT2G39270, AT3G48650, CYP81D8, AT1G77765, GIL1, RSY3, GAD, AT5G54780, DOF1, EMB1444, AT2G33509, DMS3, AT4G34880, RALFL32, AT3G11810, AT5G10110,
AT5G01200, AT2G40745, AT5G48540, AT3G49930, GLY2, UGD2, AT5G44910, AT5G23460, CPL2, AT1G07580, AT4G38410, AT2G25410, AT5G07430, ABR1, PSAD-2, VHA-A, AT2G17340, AT5G11850, AT2G25650, AT5G35560, RAN1, AT1G68330, AT2G25280, ZIP7, AT4G33985,
AT4G26830, DMR6, AT5G36260, AT2G28540, LPPepsilon1, AT4G40000, AT1G66930, AT3G33154, AT5G23413, AT4G09130, PRT6, RBP45A, VSR7, AT4G22620, AT2G33350, EXPA9, OEP16-1, BIK1, AT1G65483, AT1G68875, ERO2, ADSS, WRKY10, AT1G11780, ILL5,
JAR1, AT5G24610, CYP78A9, AMP1, AT2G23690, AT4G21950, AT4G38550, AT3G27880, AT2G44770, FKF1, AT4G04760, AT5G21110, CPK18, KAO2, AT1G03660, CRK14, AT3G29680, AT5G23510, GLOX1, AT4G01380, scpl18, AT5G41960, NRAMP5, PGSIP2, AT1G31090,
ABCG34, TBL6, AT1G66130, AT4G15975, AT4G03130, EBS1, AT1G19380, PUP15, AT1G09750, AT3G26950, AT3G48510, AT4G08340, AT1G22910, scpl14, ATX2, AT2G33910, AT4G08540, 3BETAHSD/D1, CYP708A2, AT2G06822, AT3G13070, PCK2, AT1G54320, AT1G06790, BXL3,
AT4G31100, NF-YC7, PDE337, AT1G11670, HDG3, AT3G05390, AT5G16700, HB24, AT2G28940, AT5G55840, CYP705A18, AT4G01110, AUG2, AT3G57400, AT1G52800, AT2G07550, HEMA2, AT5G59790, DRM3, NCED6, AT3G24780, AT1G23440, AT2G26810, SDR4, OFP7,
AT5G49138, AT4G29090, AT1G33200, AT4G22960, ACLA-2, AT4G34400, AT1G63830, AT3G47400, XBAT34, AT2G34400, RABA1b, SAUR21, AT1G69160, AT1G73570, RABA5a, AT3G14060, AT1G29290, SUMO3, AT3G30733, PSY1R, AT3G62850, AT3G15310, XTH33, WRKY72, DML2,
AT2G44500, EDA18, AT3G58940, MUM4, AT3G13820, ATSYTF, AT3G19010, SNRK2-8, AT1G51645, AT3G05340, ENODL22, AT3G32975, CYP706A1, AT3G60060, LOV1, AT4G26940, ASG8, AT2G05540, iPGAM1, AT4G01460, ABCG13, AT4G03460, RLP4, AT1G79570, AT3G17490,
AT1G31390, GSR 1, AT1G07380, WRKY28, AT1G15350, AT1G22060, FRO5, AT4G30150, PUP18, PR-1-LIKE, AT5G43755, LRX1, AT5G41670, AT4G08953, AT3G54270, CAM2, RPS4, SWEET11, TRX-M4, ALD1, AT1G11360, EC1.4, AT2G42460, AT4G11385, SHP1,
MKS1, AT2G05000, ARF21, CYCP4;1, AT2G28440, AT4G36510, LBD41, AT4G08490, SUVH6, YDA, AT3G44240, AT1G17600, AT1G49000, AT1G10490, AT2G33760, AT2G26470, AT1G12930, AT1G70810, AT5G38610, PUB9, AT1G04171, AT2G41342, AT5G03435, RD22, AT5G41290,
AT5G13780, AT5G10190, TPR13, AT4G04440, SPPL5, RPA70D, UPL4, AT2G23870, AT4G38650, AT3G21410, AT5G59260, HB4, ECA2, ABCB1, SAP5, GER2, AT1G24140, AT1G61480, AT4G25672, AT5G67540, AT5G12220, AT4G31630, GalAK, AT3G58630, MPK15,
AT2G40205, AT5G37380, AT1G48953, AT3G26610, AT5G18500, TOC34, FTM1, RHD4, AT1G03590, AT5G61660, AT3G60540, ARF2, WRKY71, EXPA23, AT3G59350, MYB84, AT2G46735, AT1G10865, MEE39, AT5G41100, ZF1, CINV2, AT1G21520, AT1G59790, AT1G30310,
AT1G15450, AT4G00005, AT2G46940, TRY, AT3G01960, AT4G39530, AGL79, SCRL12, SPPL4, LCBK2, PSD, FRK1, AT5G05230, AT5G25440, VAB2, CNGC3, TBL32, MEB2, AT5G57400, AT5G66550, GLIP3, AT5G38440, ALPHA DOX2, CLC2, AT2G03810,
EXPA1, CYP86A7, AT1G72530, AT4G24290, FUM1, AT3G02960, AT1G72210, BI1, AT4G08351, AT4G25225, AT5G36930, TAF6B, RHM3, AT1G04990, AT3G46110, ATCSLA09, RECQSIM, APR1, AT2G17500, AT1G47400, WAT1, AT2G38255, TRZ4, AT4G11940, AT1G22200,
AT4G00300, AT4G24530, AT1G33610, EMB3012, AT1G51230, ALPHA-VPE, AT1G33230, CEL5, AT1G52950, NAC046, AT2G18110, AT3G52440, AT5G45780, LACS3, AT1G48640, AT5G09270, AT1G28040, AT4G32560, AT4G39610, AT4G03260, EFR, CYCT1;2, EXPA19, AT3G63052, PSBY,
AT3G42722, RS3, APC10, GID1C, AT5G10040, AT4G26380, KCR2, AT3G28490, AT1G57840, AT3G19660, AT1G62090, AT5G38130, AT3G62990, CYP71B2, RFC3, PERK8, AT3G49610, AT3G10415, SIP2;1, AT3G55070, AT1G47480, AT1G12180, ERF9, AT3G62640, NF-YA8,
OPT1, NHL25, AT4G28800, AT5G52550, AT4G24920, AT3G15650, AT5G47950, AT2G41225, CAD1, GATA20, UPS5, AT3G01323, AT1G07728, AT5G15060, RK3, ALMT12, NPR4, ERD2, mtACP2, IAA28, AT1G68440, LDOX, AT5G42440, MGP, AT3G59260,
AT4G02325, RAV1, AT1G69150, AT4G22990, AT1G48730, AT1G60180, FLA1, F8H, HAOX1, ATHAL3B, AT2G05410, RMR1, TCP20, AP2, VPS46.2, PLL4, AT3G58570, AT2G01060, AT2G43590, BRG1, AGL31, AT1G45238, MOM, HUB2, VPS35C,
AT1G65690, AT5G25100, AT1G30757, WNK3, AT1G01390, ABC1, GSR2, HCD1, AT2G22280, AT3G28630, AT5G14520, AT3G23600, ZIP5, AT1G65500, AT1G26850, AT4G29770, AT5G12880, PUB25, AT1G61590, KCS8, AT5G02670, AT4G08780, HK2, AT1G56460, TET7,
AT1G80500, AT5G35339, AT1G47395, VIP4, AT2G47250, YUC10, AT3G19025, MED10A, AT5G35736, AT4G30910, AT1G78060, AT3G29773, PP2-A7, PHYC, AT1G54550, AT5G19880, AT4G07586, RPS14, AT2G30150, AT3G19800, AT4G31985, AT4G09780, AT3G60200, AT2G25520, GGT1,
AT3G36659, CRK13, AT1G52120, DWA3, PAKRP1, pEARLI4, RABG3d, GA20OX3, ACR11, iqd21, AT2G20400, SHR, AT3G59320, AT3G30710, AT5G49448, BSMT1, ROPGEF14, MIR827, GSTU10, AT2G31820, ATRX, AT3G17400, WNK4, GSO1, AT2G31990,
AT2G23330, AT2G25210, ATK3, CYCA2;3, AT1G10340, ATNTH1, KCO5, ATL1F, AT1G27385, AT5G06480, AT1G09370, AT4G24060, AT4G16195, AT4G01610, LPR2, RR21, AGP2, PUB8, EXO70C1, AT1G04330, CRK27, AT1G31370, MS5, ERG28, AT3G14740,
SAE1A, AT2G46620, JOSL, AT1G23230, AT5G06550, AT5G50940, AT5G44150, ATGP4, GPX8, CYP705A24, AT2G26380, AT4G08967, AT1G21528, AT1G29250, MIR407, AT5G45170, AT1G52100, FBH1, AGL48, AT3G62510, AT1G21280, AT1G31380, ATBCAT-5, AT4G03916, AT1G30750,
LCR63, AT5G66220, AT1G12130, AT3G16300, CYCD6;1, AT3G42645, AT2G42110, AT5G19300, AT3G50340, CNI1, CRK3, AT3G44610, AT3G59455, CRK18, PP2-B2, MIR863, AT5G43390, AT5G43100, LTA3, RHS16, AT4G32360, AT1G26900, AGD9, CHX6A, AT1G26620,
AT2G32870, ETO1, WTF9, MYBL2, AT3G15534, AT5G55180, AT5G66390, AT1G55450, AT5G67050, AT3G28705, AT1G65850, TPPH, ABCC7, MSH3, PFT1, AT3G22580, HDA18, AT3G15240, AT2G32380, AT2G32030, AT2G45630, IPMI1, AT1G16500, AT5G66060, AT5G44585,
AT4G39900, SVL2, AT1G74790, GAMMA CA1, AT1G29600, AT3G43310, AT2G14870, AT3G51620, AT1G28307, CYP721A1, AT1G65900, AT5G41310, AT1G45832, AT2G46150, NAD-ME2, AT2G05812, AT1G71980, AT4G12410, KCS3, AT1G73970, AP4.3A, MAT3, AT1G35600, AT2G29310, WAKL6,
AT3G15090, AGL97, AT1G61960, TZP, AT5G51180, PAP9, AT1G05577, AT2G43610, AT4G08990, MAKR5, PSY1, AT2G17525, AT1G16660, AT1G80570, MSH1, NTMC2T4, WRKY25, AT1G61400, AT5G18320, MEE62, AT5G40090, RPM1, SDG2, AT1G09890, ACA1,
LOG2, AT4G15960, NRPE5, AT1G31110, LCR71, CST, AT4G34730, AT2G30000, ALDH6B2, AT4G13550, GLIP5, SAB, AT3G19430, AT2G16592, AT2G06025, AT1G74780, OBE2, AT5G26740, AT3G42550, AT5G37442, AT5G26700, AT1G27690, MIR160a, AT5G63990, RLP37,
DGAT2, AT1G05291, NDB1, AT1G33790, MEF29, AT1G12590, AT1G29320, AT5G04760, AT4G25920, NDB2, AT1G11572, AGD1, SWEET3, AT3G47380, AT5G40800, PLL2, AT2G33855, AT5G66820, PRP4, AT3G50860, AT3G63240, AT1G27180, ADNT1, AT5G65380, AT1G78190
